GO term: positive regulation of actin filament depolymerization
Species: Mus musculus
Database: Gene Ontology annotations
Description: Any process that activates or increases the frequency, rate or extent of actin depolymerization.
Identifier: GO:0030836
Synonyms: actin filament destabilization; positive regulation of actin depolymerization; up regulation of actin filament depolymerization; up-regulation of actin filament depolymerization; upregulation of actin filament depolymerization
Parent terms: is a regulation of actin filament depolymerization; is a positive regulation of cytoskeleton organization; is a positive regulation of protein depolymerization; is a positive regulation of supramolecular fiber organization
Regulates: positively regulates actin filament depolymerization
Child terms with annotated genes: actin filament uncapping (2); negative regulation of barbed-end actin filament capping (3)
Aspect: biological process
Evidence codes: IDA direct assay; IEA electronic annotation; IGI genetic interaction; IMP mutant phenotype; ISO sequence orthology; ISS sequence or structural similarity

Genes annotated directly (9):
- Plek (pleckstrin): involved in, IMP PMID:19190246; IEA; ISO
- Cfl2 (cofilin 2, muscle): involved in, ISO
- Cfl1 (cofilin 1, non-muscle): acts upstream of or within, IMP PMID:15548599 | involved in, IDA PMID:23921380
- Sema5a (sema domain, seven thrombospondin repeats (type 1 and type 1-like), transmembrane domain (TM) and short cytoplasmic domain, (semaphorin) 5A): involved in, IDA PMID:19850054
- Wdr1 (WD repeat domain 1): acts upstream of or within, IGI with Cfl2 PMID:24840128
- Pdxp (pyridoxal (pyridoxine, vitamin B6) phosphatase): involved in, ISS; IEA; ISO
- Vil1 (villin 1): involved in, IEA; ISO
- Dstn (destrin): acts upstream of or within, IMP PMID:15548599
- F2rl1 (F2R like trypsin receptor 1): involved in, IEA; ISO

Further genes annotated to more specific terms (4):
Actn2, Carmil1, Carmil2, Cracd
